GRID2
Homo sapiens, miEAA, miRTarBase mature

microRNAs (4):
hsa-miR-190a-3p hsa-miR-3924 hsa-miR-448 hsa-miR-5011-5p
